microRNA set: CERK
Species: Homo sapiens
Database: miEAA, miRTarBase mature

microRNAs (37):
- hsa-miR-101-3p
- hsa-miR-128-3p
- hsa-miR-144-3p
- hsa-miR-153-3p
- hsa-miR-16-1-3p
- hsa-miR-19a-5p
- hsa-miR-19b-1-5p
- hsa-miR-19b-2-5p
- hsa-miR-2052
- hsa-miR-26b-5p
- hsa-miR-3614-3p
- hsa-miR-3680-3p
- hsa-miR-4270
- hsa-miR-4441
- hsa-miR-448
- hsa-miR-449b-3p
- hsa-miR-450b-5p
- hsa-miR-455-3p
- hsa-miR-500a-3p
- hsa-miR-503-5p
- hsa-miR-505-5p
- hsa-miR-507
- hsa-miR-541-5p
- hsa-miR-548a-3p
- hsa-miR-548ar-3p
- hsa-miR-548az-3p
- hsa-miR-548e-3p
- hsa-miR-548f-3p
- hsa-miR-557
- hsa-miR-5582-3p
- hsa-miR-615-3p
- hsa-miR-6516-5p
- hsa-miR-6753-5p
- hsa-miR-6754-5p
- hsa-miR-6827-5p
- hsa-miR-7113-5p
- hsa-miR-767-5p
